# adductor hyomandibulae

Organism: Danio rerio
Source: ZFIN single-gene phenotypes, by affected structure or process
Aspect: zebrafish anatomy

Is a dorsal, paired hyoid muscle that attaches to the dorsomedial faces of the hyosymplectics.

Genes whose perturbation gives this phenotype (1):
- tbx1 (T-box transcription factor 1): (absent) tbx1<tu285/tu285> ZDB-PUB-180802-10

Identifier: ZFA:0007053
Synonyms: dorsal adductor hyomandibulae; dorsal adductors hyomandibulae
Parent terms: is a hyoid muscle
